DNLZ
Homo sapiens, miEAA, miRTarBase mature

microRNAs (40):
- hsa-miR-4685-5p
- hsa-miR-363-5p
- hsa-miR-658
- hsa-miR-7113-5p
- hsa-miR-6798-5p
- hsa-miR-6745
- hsa-miR-4510
- hsa-miR-3202
- hsa-miR-4747-5p
- hsa-miR-25-5p
- hsa-miR-4524a-3p
- hsa-miR-6797-5p
- hsa-miR-6805-5p
- hsa-miR-6766-5p
- hsa-miR-6837-5p
- hsa-miR-4728-5p
- hsa-miR-3141
- hsa-miR-197-3p
- hsa-miR-6760-5p
- hsa-miR-6785-5p
- hsa-miR-4483
- hsa-miR-9500
- hsa-miR-5196-5p
- hsa-miR-891a-3p
- hsa-miR-593-5p
- hsa-miR-1249-5p
- hsa-miR-149-3p
- hsa-miR-6130
- hsa-miR-6129
- hsa-miR-6769b-5p
- hsa-miR-296-5p
- hsa-miR-6133
- hsa-miR-6756-5p
- hsa-miR-6769a-5p
- hsa-miR-6825-5p
- hsa-miR-6748-5p
- hsa-miR-1293
- hsa-miR-6883-5p
- hsa-miR-6127
- hsa-miR-4524b-3p
